choline:sodium symporter activity
Gallus gallus, Gene Ontology annotations

Enables the transfer of a solute or solutes from one side of a membrane to the other according to the reaction: choline(out) + Na+(out) = choline(in) + Na+(in).

Identifier: GO:0005307
Synonyms: sodium/choline symporter activity
Parent terms: is a choline transmembrane transporter activity; is a solute:sodium symporter activity
Aspect: molecular function
Evidence codes: IBA biological aspect of ancestor; IEA electronic annotation

Genes annotated directly (2):
- LOC428094 (high affinity choline transporter 1-like): enables, IBA
- SLC5A7 (solute carrier family 5 member 7): enables, IBA; IEA
